Organism: Mus musculus
Source: Gene Ontology annotations
Aspect: cellular component
Evidence codes: IBA biological aspect of ancestor; IEA electronic annotation; ISO sequence orthology

Genes annotated directly (2):
- Atf4 (activating transcription factor 4): part of, IEA; ISO
- Ddit3 (DNA-damage inducible transcript 3): part of, IBA; IEA; ISO

GO term: CHOP-ATF4 complex
A heterodimeric transcription factor complex that is composed of CHOP (C/EBP homology protein, GADD153) and ATF4 (activating transcription factor 4, also known as cAMP response element binding protein-2/CREB-2) subunits.
Identifier: GO:1990617
Synonyms: ATF4-CHOP heterodimer; CHOP-ATF4 heterodimer; CHOP-CREB-2 complex; CHOP/ATF4 complex; GADD153-ATF4 complex
Parent terms: is a RNA polymerase II transcription regulator complex
